# kainate selective glutamate receptor activity

Organism: Canis lupus familiaris
Source: Gene Ontology annotations
Aspect: molecular function
Evidence codes: IBA biological aspect of ancestor; IEA electronic annotation

An ionotropic glutamate receptor activity that exhibits fast gating by glutamate, acts by opening a cation channel permeable to sodium and potassium, and for which kainate is an agonist.

Genes annotated directly (3):
- GRIK2 (glutamate ionotropic receptor kainate type subunit 2): enables, IBA; IEA
- GRIK3 (glutamate ionotropic receptor kainate type subunit 3): enables, IBA; IEA
- GRIK5 (glutamate ionotropic receptor kainate type subunit 5): enables, IBA; IEA

Identifier: GO:0015277
Parent terms: is a glutamate-gated receptor activity; is a potassium channel activity; is a ligand-gated sodium channel activity
